NCR3LG1 (Homo sapiens): relations recorded in curated interaction databases

NCR3LG1 interacts with ABCB8 (IntAct/BioGRID) [PMID 28514442]; ARL2 (IntAct/BioGRID) [PMID 28514442, 33961781]; ATP7A (IntAct/BioGRID) [PMID 28514442, 33961781]; ATR (IntAct/BioGRID) [PMID 28514442, 33961781]; C14orf180 (IntAct/BioGRID) [PMID 32296183]; C3orf52 (IntAct/BioGRID) [PMID 32296183]; CD200R1 (BioGRID) [PMID 26186194]; CEACAM21 (BioGRID) [PMID 26186194, 33961781]; CFTR (IntAct) [PMID 36012204]; COL4A5 (IntAct/BioGRID) [PMID 32296183]; DAGLB (IntAct/BioGRID) [PMID 28514442, 33961781]; DEGS1 (IntAct/BioGRID) [PMID 28514442, 33961781]; DNAAF5 (BioGRID) [PMID 33961781]; DPP4 (BioGRID) [PMID 34709727]; DSTYK (IntAct/BioGRID) [PMID 28514442]; EIF1AX (IntAct/BioGRID) [PMID 28514442, 33961781]; ERG28 (IntAct/BioGRID) [PMID 32296183]; FAM171A2 (IntAct/BioGRID) [PMID 28514442, 33961781]; FGFR4 (IntAct/BioGRID) [PMID 35384245]; GGPS1 (BioGRID) [PMID 35271311]; GRK6 (IntAct/BioGRID) [PMID 28514442, 33961781]; HLA-DPA1 (BioGRID) [PMID 26186194, 33961781]; IL20RB (BioGRID) [PMID 26186194]; IL3RA (BioGRID) [PMID 33961781]; KIR2DL4 (BioGRID) [PMID 33961781].
NCR3LG1 interacts with LAMP1 (IntAct/BioGRID) [PMID 29568061]; LGALS8 (BioGRID) [PMID 26186194]; LGALS9 (BioGRID) [PMID 26186194]; LRBA (IntAct/BioGRID) [PMID 28514442, 33961781]; MET (IntAct/BioGRID) [PMID 35384245]; MGST3 (BioGRID) [PMID 33961781]; MICA (BioGRID) [PMID 26186194]; MIGA1 (IntAct/BioGRID) [PMID 28514442, 33961781]; MINDY2 (BioGRID) [PMID 26186194]; MMS22L (IntAct/BioGRID) [PMID 28514442, 33961781]; MYADM (IntAct/BioGRID) [PMID 28514442, 33961781]; NCR3 (IntAct/DIP) [PMID 19528259, 21422170, 21444796, 22807449, 24275655, 27754869]; OMA1 (IntAct/BioGRID) [PMID 28514442, 33961781]; PDCD1LG2 (BioGRID) [PMID 33961781]; PEDS1 (BioGRID) [PMID 33961781]; PEDS1-UBE2V1 (BioGRID) [PMID 33961781]; PIGG (IntAct/BioGRID) [PMID 28514442, 33961781]; PLPP6 (IntAct/BioGRID) [PMID 32296183]; PODXL (IntAct/BioGRID) [PMID 28514442, 33961781]; PSMB3 (BioGRID) [PMID 35271311]; PTH2R (BioGRID) [PMID 33961781]; RAET1E (IntAct/BioGRID) [PMID 28514442, 33961781]; RYK (IntAct/BioGRID) [PMID 21875946, 28514442, 33961781, 35384245]; SCPEP1 (BioGRID) [PMID 33961781]; SEC14L1 (IntAct/BioGRID) [PMID 28514442, 33961781].
NCR3LG1 interacts with SLC2A13 (BioGRID) [PMID 33961781]; SLC31A1 (IntAct/BioGRID) [PMID 28514442, 33961781]; SLC7A1 (BioGRID) [PMID 33961781]; SNX17 (IntAct/BioGRID) [PMID 28514442]; STX8 (IntAct/BioGRID) [PMID 32296183]; TBCD (IntAct/BioGRID) [PMID 28514442, 33961781]; TMEM14C (IntAct/BioGRID) [PMID 32296183]; TMEM222 (IntAct/BioGRID) [PMID 32296183]; TMPRSS11B (BioGRID) [PMID 34709727]; TMPRSS4 (BioGRID) [PMID 34709727]; TNF (BioGRID) [PMID 26186194, 33961781]; TNFSF9 (BioGRID) [PMID 33961781]; TNPO2 (IntAct/BioGRID) [PMID 28514442]; TOMM40 (IntAct/BioGRID) [PMID 28514442, 33961781]; TSPO (IntAct/BioGRID) [PMID 32296183]; TYRO3 (IntAct/BioGRID) [PMID 35384245]; UBE2V1 (BioGRID) [PMID 33961781]; UPK2 (BioGRID) [PMID 33961781]; VIRMA (BioGRID) [PMID 29507755]; XPO5 (IntAct/BioGRID) [PMID 28514442, 33961781]; XPO6 (IntAct/BioGRID) [PMID 28514442, 33961781]; ZER1 (BioGRID) [PMID 33961781].